BDV Syndrome
Homo sapiens, Rat Genome Database disease ontology annotations

This disease is an autosomal recessive disorder characterized by obesity, impaired intellectual development, and hypogonadotropic hypogonadism.

Identifier: DOID:9002420
Synonyms: BDV; Blakemore-Durmaz-Vasileiou syndrome; CPE-RELATED CONDITION; IDDHH; intellectual developmental disorder and hypogonadotropic hypogonadism
Parent terms: is a hypogonadotropic hypogonadism; is a intellectual disability
Evidence codes: IAGP association of genotype and phenotype

Genes annotated directly (1):
- CPE (carboxypeptidase E): IAGP from ClinVar; IAGP from OMIM; IAGP from ClinVar PMID:11462236; 4 more
